Organism: Homo sapiens
Source: GenCC gene-disease validity submissions

Genes (1):
- HINT1 (histidine triad nucleotide binding protein 1): strong (autosomal recessive, Ambry Genetics); strong (autosomal recessive, Labcorp Genetics (formerly Invitae)) PMID:2961002 PMID:22961002; supportive (autosomal recessive, Orphanet) PMID:22961002; definitive (autosomal recessive, G2P) PMID:22961002; 1 more

Disease: Gamstorp-Wohlfart syndrome
Identifier: MONDO:0007646
